GO term: P-type sodium:potassium-exchanging transporter activity
Species: Xenopus laevis
Database: Gene Ontology annotations
Description: Enables the transfer of a solute or solutes from one side of a membrane to the other according to the reaction: ATP + H2O + Na+(in) + K+(out) = ADP + phosphate + Na+(out) + K+(in).
Identifier: GO:0005391
Synonyms: P-type sodium:potassium-exchanging ATPase activity; sodium/potassium-exchanging ATPase activity; sodium/potassium-transporting ATPase activity; sodium:potassium exchanging ATPase activity; sodium:potassium-exchanging ATPase activity
Parent terms: is a P-type sodium transporter activity; is a P-type potassium transmembrane transporter activity
Aspect: molecular function
Evidence codes: IDA direct assay; IEA electronic annotation

Genes annotated directly (1):
- atp1a1.L (ATPase Na+/K+ transporting subunit alpha 1 L homeolog): enables, IDA PMID:19542013; IEA

Genes annotated directly: enables, IEA (4):
atp12a.L, atp1a1.S, atp1a2.L, atp1a2.S
